SCN7A IDG ionchannel ARCHS4 coexpression
Homo sapiens, Enrichr library ARCHS4 IDG Coexp

Set type: genes whose expression correlates most with the named gene across public RNA-seq samples
Resource: http://amp.pharm.mssm.edu/archs4

Genes (299):
RPL17P17, HNF1B, ANKRD20A3P, CH17-472G23.4, ARG2, MARK2P8, C11orf86, ADGRF5, SPTLC3, FGF9, MROH9, CA5A, TNS1, IGDCC4, FMO1, PRKCE, NIPAL1, IGHVII-28-2, TEKT3, F8, ABCA8, RP11-54I5.1, HSD17B2, FGA, KLHL31,
ZFP91-CNTF, RGS17, FAIM, RGS12, GCGR, F10, RP11-230C9.1, RP11-903H12.5, RP11-662B19.1, CCDC141, SEC31A, SRPK2P1, SAT1, CXXC4, RPL17P22, SLC30A7, RP11-1046B16.1, MYOM1, SLC34A2, NAPSA, TFPI, ZC3H12B, DERA, CGN, PGM3,
ANKRD20A5P, EMP2, MYOM2, MTCP1, ANKRD36, SLC5A2, IDH1, PHACTR2, PURG, OCLN, IGSF1, CC2D1A, KARS1P3, SFTPA1, TUT4, CTD-3018O17.5, AGER, RPS16P8, NCKAP5, RP11-586D19.1, RP11-268I9.1, BKGD, S100A13, MYOM3, KLB,
SAR1B, SGCD, ACADSB, PIANP, TMEM256P2, SFTPD, TACC2, PDZRN3, NEDD9, ANKRD36B, GPANK1, HP1BP3, ZNF793, DST, PLEKHA5, SGPL1, KANSL1L, HPX, FAM114A1, SLCO1B7, XAGE5, PRDX3, CDC20P1, CTB-159G17.3, TARBP1,
LPAL2, OSTC, AFP, ANKRD20A2P, RP3-363L9.1, AC005086.2, FMO4, ALG1L2, PDE5A, PSMD10P2, NOSTRIN, UIMC1, AKAP9, SYAP1, RBM20, RP11-320P11.1, MARVELD2, GALNT16, CCDC90B, RP4-718P11.1, AK4, RGN, GXYLT2, ADGRD1, GPR135,
RP11-157D18.2, RPL31P61, RPL17P11, RP11-340E6.1, RP11-384C12.1, FGG, RIT2, LSAMP, APOA2, KBTBD12, GPX8, IGKV1D-17, ADCY10, ADAMTS7P3, TBX4, C1orf105, RP11-195B21.3, MYCBPAP, SYNJ2BP, FBXO17, TRPV1, RP11-82O19.2, PITX2, ACAD11, PLA2G12B,
TMEM150C, HYKK, CLDN18, ANKDD1B, FAAH, VTN, CYP4F25P, AC004980.10, SRL, HMGCS2, INMT, PDZK1, UBXN4, ATP6V0E1P1, MTCO1P14, SLC26A10P, HSD17B4, RP11-235E17.5, ACOT9, SAR1A, ZNF154, TAPT1, CLDN19, S100A10, RPL31P41,
SAXO6, TPSG1, SFTPC, PDHA1, ERCC4, ARSL, ABCA9, RP11-456N14.6, LIPG, RTF1, TTN, MLYCD, SFTPB, GXYLT1P3, SOAT2, AMHR2, ANO10, ZNF826P, SMLR1, HOOK3, PFN1P2, SLC25A14P1, RILPL1, HSPA14, CUBN,
PCGF2, DHRS3, TRIM72, PPIHP1, CTC-260E6.9, H3-3A, LAMA1, TNRC6C, GATAD1, DLG1, TPT1P6, BAG4, ALDH6A1, GAP43, NUDT1, EPAS1, RP3-399J4.2, GSTA1, NR2C1, ADPRHL1, GALM, ZNF644, CTB-95D12.1, TFAP2B, CTC-479C5.11,
CCDC163, SULT1A4, RP11-83M16.4, ADAMTSL3, USP8, ATP1B4, STRCP1, LAMA2, ZFX, CPN1, CYP4X1, FMO2, PABPC1L2B, PMM1, ZNF587, BEX1, PTPRB, ZNF853, RP11-15E1.6, ALG11, PSMB1, DENND2C, FZD4, RP11-420J11.1, PNOC,
FIMP1, ADGRG2, SLC30A10, TTR, ACAA2, FKBP11, RBP4, CPLANE1, CAMK2D, RP11-119D9.4, GSTA2, MPC1, KIR3DX1, SFTPA2, CORO2A, ESYT3, SLC7A7, CD99, EFCAB14P1, PNPT1, KRABD2, ZNF761, PGM5, CDKL5, ATP8A2P2,
CLIC5, EXPH5, RPS6KA5, NEK5, ARMCX7P, ZNF814, PLA1A, HSPD1P3, RANBP17, TIMM22, AKR1D1, S100A14, TLCD3B, SULT1C2, B4GALT4, SMPD4P1, EBF4, CASQ2, COL6A6, SHROOM4, MOSPD2, SLN, CTC-444N24.9, COPB1
